Organism: Homo sapiens
Source: Enrichr library Jensen COMPARTMENTS
Set type: proteins located in a subcellular compartment
Resource: http://compartments.jensenlab.org/

Genes (25):
GDF6, PRDM10, FAAH, GUSB, PERP, ACKR5, SHMT1, GFM2, NFYC, AP1M2, DECR1, GAPDH, TCF15, NFYB, EFS, ARPP21, BFSP2, FES, SAR1B, MT-CYB, NOD2, AMY2A, TAB1, GSTM1, AP2M1

Gene list: Photosystem I reaction center
